Organism: Homo sapiens
Source: Probes & Drugs

Targets (6):
- HTR3A (5-hydroxytryptamine receptor 3A): biochemical pActivity 7.14
- HTR3C (5-hydroxytryptamine receptor 3C): biochemical pActivity 7.14
- HTR3B (5-hydroxytryptamine receptor 3B): biochemical pActivity 7.14
- HTR3E (5-hydroxytryptamine receptor 3E): biochemical pActivity 7.14
- CHRNA7 (cholinergic receptor nicotinic alpha 7 subunit): agonist; biochemical pActivity 5.7; cellular pActivity 8.51
- HTR3D (5-hydroxytryptamine receptor 3D): biochemical pActivity 7.14

Compound: PSAB-OFP
